# NONHSAG017341

Organism: Homo sapiens
Source: miEAA, NPInter precursor

microRNAs (4):
hsa-mir-122, hsa-mir-206, hsa-mir-181c, hsa-mir-181d
